# Hyperbiliverdinemia

Organism: Rattus norvegicus
Source: Rat Genome Database disease ontology annotations
Evidence codes: ISO sequence orthology

Genes annotated directly (1):
- Blvra (biliverdin reductase A): ISO from OMIM; ISO from ClinVar PMID:25741868

Identifier: DOID:9008068
Synonyms: BLVRA-RELATED CONDITION; GREEN JAUNDICE; HBLVD
Parent terms: is a Jaundice
